microRNA set: CCDC170
Species: Homo sapiens
Database: miEAA, miRTarBase mature

microRNAs (27):
- hsa-miR-1-3p
- hsa-miR-122-5p
- hsa-miR-1267
- hsa-miR-1307-3p
- hsa-miR-143-3p
- hsa-miR-143-5p
- hsa-miR-26b-5p
- hsa-miR-3135b
- hsa-miR-3652
- hsa-miR-367-5p
- hsa-miR-4251
- hsa-miR-4303
- hsa-miR-4329
- hsa-miR-4423-5p
- hsa-miR-4430
- hsa-miR-4638-5p
- hsa-miR-4703-3p
- hsa-miR-4708-5p
- hsa-miR-4762-3p
- hsa-miR-4770
- hsa-miR-504-3p
- hsa-miR-6088
- hsa-miR-6501-5p
- hsa-miR-6761-5p
- hsa-miR-6817-3p
- hsa-miR-744-3p
- hsa-miR-7852-3p
